GO term: granulocyte macrophage colony-stimulating factor receptor activity
Species: Homo sapiens
Database: Gene Ontology annotations
Description: Combining with granulocyte macrophage colony-stimulating factor (GM-CSF) and transmitting the signal from one side of the membrane to the other to initiate a change in cell activity.
Identifier: GO:0004901
Synonyms: CSF-2 receptor activity; GM-CSF receptor activity; GMC-SF receptor activity; granulocyte macrophage colony stimulating factor receptor activity
Parent terms: is a cytokine receptor activity
Aspect: molecular function
Evidence codes: IDA direct assay

Complexes and other annotated entities (1):
- Granulocyte-macrophage colony-stimulating factor-receptor complex: enables, IDA PMID:18692472
